GO term: morphogen activity
Species: Canis lupus familiaris
Database: Gene Ontology annotations
Description: Acts as a trigger for a pattern specification process when present at a specific concentration within a gradient.
Identifier: GO:0016015
Parent terms: is a receptor ligand activity
Aspect: molecular function
Evidence codes: IBA biological aspect of ancestor; IEA electronic annotation

Genes annotated directly (4):
- DAND5 (DAN domain BMP antagonist family member 5): enables, IBA; IEA
- CER1 (cerberus 1, DAN family BMP antagonist): enables, IBA; IEA
- NBL1 (NBL1, DAN family BMP antagonist): enables, IEA
- IHH (Indian hedgehog signaling molecule): enables, IEA
